LIMK1
Homo sapiens, miEAA, miRTarBase mature

microRNAs (52):
- hsa-miR-2861
- hsa-miR-30c-1-3p
- hsa-miR-3918
- hsa-miR-20a-5p
- hsa-miR-6780b-5p
- hsa-miR-30c-2-3p
- hsa-miR-106b-5p
- hsa-miR-6783-5p
- hsa-miR-4434
- hsa-miR-106a-5p
- hsa-miR-5703
- hsa-miR-3127-5p
- hsa-miR-6770-5p
- hsa-miR-1207-5p
- hsa-miR-3973
- hsa-miR-940
- hsa-miR-17-5p
- hsa-miR-4725-3p
- hsa-miR-605-3p
- hsa-miR-6722-3p
- hsa-miR-4763-3p
- hsa-miR-143-3p
- hsa-miR-4271
- hsa-miR-1909-3p
- hsa-miR-6808-5p
- hsa-miR-4516
- hsa-miR-608
- hsa-miR-4251
- hsa-miR-3714
- hsa-miR-20b-5p
- hsa-miR-6756-5p
- hsa-miR-539-5p
- hsa-miR-3180-5p
- hsa-miR-519b-3p
- hsa-miR-8085
- hsa-miR-519c-3p
- hsa-miR-6766-5p
- hsa-miR-520h
- hsa-miR-1233-5p
- hsa-miR-4651
- hsa-miR-520g-3p
- hsa-miR-6878-5p
- hsa-miR-6893-5p
- hsa-miR-4512
- hsa-miR-6778-5p
- hsa-miR-519d-3p
- hsa-miR-93-5p
- hsa-miR-346
- hsa-miR-6731-5p
- hsa-miR-6788-5p
- hsa-miR-526b-3p
- hsa-miR-519a-3p
